Organism: Caenorhabditis elegans
Source: Alliance of Genome Resources disease annotations
Evidence codes: IEA electronic annotation

Associated genes (2):
- hxk-3 (Phosphotransferase): implicated via orthology, IEA based on GCK (Hsa), Gck (Mmu)
- hxk-1 (Phosphotransferase): implicated via orthology, IEA based on GCK (Hsa), Gck (Mmu)

Disease: maturity-onset diabetes of the young type 2
A maturity-onset diabetes of the young that has material basis in heterozygous mutation in the GCK gene on chromosome 7p13.
Identifier: DOID:0111100
Synonyms: maturity-onset diabetes of the young, type II; MODY2; MODY, Glucokinase-Related; MODY, type 2; MODY, type II
Parent terms: is a maturity-onset diabetes of the young
